# Chronic thromboembolic pulmonary hypertension

Organism: Homo sapiens
Source: Enrichr library DisGeNET
Set type: genes associated with a disease
Resource: https://www.disgenet.org

Genes (23):
KDR, CD40LG, CXCL10, PTGIS, HLA-B, MIRLET7B, NCAM1, ACE, FCGR3B, F2R, CDH5, BMPR2, NOS3, HTR2A, PDPN, FCGR3A, PROM1, CD34, TERC, MIR759, SLC6A4, MTOR, CPB2
